# GGCAAGG

Organism: Homo sapiens
Source: miEAA, miRBase Seed family mature

microRNAs (1):
hsa-miR-6809-5p
